GLIS1 (GLIS family zinc finger 1) (part 5 of 7)
Homo sapiens, UniBind robust binding sites

Method: ChIP-seq peaks with a well-placed motif match, within 1000 bases of a transcription start site; from most of the collection's experiments

Genes with a site, most supported first, continued:
LOC100506937, EXOC4, SLC35B4, ENSG00000273297, AKR1B1, CALD1, AGBL3, CYREN, AC083862.3, AC009542.1, WDR91, CNOT4, STMP1, SLC13A4, CREB3L2-AS1, CREB3L2, TRIM24, ATP6V0A4, ZC3HAV1, LUC7L2, FMC1, FMC1-LUC7L2, AC083880.1, KLRG2, PARP12,
KDM7A, KDM7A-DT, SLC37A3, RAB19, MKRN1, DENND2A, ENSG00000285904, ADCK2, NDUFB2, NDUFB2-AS1, BRAF, MRPS33, AGK, AGK-DT, DENND11, SSBP1, WEE2-AS1, EPHB6, TRPV6, GSTK1, FAM131B, ZYX, FAM131B-AS2, ENSG00000176510, TCAF1,
TPK1, CNTNAP2, LOC124901766, CUL1, AC005229.4, EZH2, ENSG00000286171, AC073140.2, RNY4, PDIA4, ZNF786, ZNF398, ZNF425, RN7SL521P, ZNF282, ZNF212, ZNF783, LOC155060, ZNF777, ZNF746, ZNF767P, KRABD3, ZNF467, ATP6V0E2, ATP6V0E2-AS1,
AC092666.1, ENSG00000276538, ACTR3C, LRRC61, ENSG00000188707, REPIN1, ZNF775, LOC728743, KCNH2, ABCB8, AC010973.1, ASIC3, SLC4A2, AGAP3, GBX1, ABCF2, ABCF2-H2BK1, SMARCD3, NUB1, WDR86, RHEB, PRKAG2, ENSG00000290095, ENSG00000239911, GALNT11,
LINC01003, XRCC2, ENSG00000214106, PAXIP1, PAXIP1-DT, AC099552.3, AC099552.5, INSIG1, INSIG1-DT, LOC105375594, EN2, EN2-DT, CNPY1, AC008060.2, RBM33, RBM33-DT, AC009403.2, RNF32, RNF32-DT, LMBR1, MNX1, ENSG00000243479, UBE3C, DNAJB6, NCAPG2,
ESYT2, DYNC2I1, AC007269.1, ZNF596, ENSG00000223508, AC004908.2, ENSG00000288985, FBXO25, TDRP, ERICH1, DLGAP2, LOC401442, CLN8, KBTBD11-OT1, ARHGEF10, KBTBD11, MYOM2, MCPH1, MCPH1-DT, AGPAT5, ENSG00000249898, GS1-24F4.2, XKR5, ENSG00000284620, FAM66B,
FAM86B3P, PRAG1, AC087269.3, CLDN23, MFHAS1, PPP1R3B, ENSG00000248538, MIR124-1HG, MSRA, ENSG00000260093, AC034111.2, C8orf74, SOX7, SOX7-AS1, ENSG00000253695, PINX1, XKR6, MTMR9, AF131216.4, TDH-AS1, FAM167A, ENSG00000269954, GATA4, NEIL2, CTSB,
ENSG00000284610, LONRF1, TRMT9B, DLC1, TUSC3, FGF20, MICU3, ENSG00000289225, ZDHHC2, VPS37A, CNOT7, MTMR7, PDGFRL, AP006248.6, PCM1, ASAH1, ENSG00000245281, ENSG00000283402, PSD3, SH2D4A, CSGALNACT1, CSGALNACT1-AS1, INTS10, LPL, SLC18A1,
NPM2, FHIP2B, LGI3, BMP1, AC105206.1, POLR3D, MIR320A, SLC39A14, PPP3CC, C8orf58, CCAR2, LOC105379321, ENSG00000253125, PEBP4-AS1, RHOBTB2, RHOBTB2-AS1, CHILL1, LOC254896, ENSG00000284956, TNFRSF10D, CHMP7, R3HCC1, LOXL2, ENTPD4, ENSG00000289461,
STC1, AC107373.3, DOCK5, ENSG00000287185, ENSG00000289357, EBF2, BNIP3L, SDAD1P1, ADRA1A, TRIM35, PTK2B, CLU, SCARA3, ESCO2, RNU6-1276P, PBK, LOC100130612, SCARA5, RPL5P22, ZNF395, EXTL3, EXTL3-AS1, INTS9, HMBOX1, RNA5SP260,
KIF13B, DUSP4, ENSG00000285601, SARAF, AC044849.1, LEPROTL1, ENSG00000289334, DCTN6, DCTN6-DT, RBPMS, RBPMS-AS1, GTF2E2, GSR, UBXN8, TEX15, PURG, WRN, NRG1, POFUT3, MAK16, RNF122, DUSP26, AC124067.1, LINC01605, AC124067.4,
ERLIN2, PLPBP, ADGRA2, BRF2, EIF4EBP1, ASH2L, BAG4, LSM1, DDHD2, AC084024.4, PLPP5, NSD3, AC087623.2, LETM2, PLEKHA2, ADAM9, TM2D2, GOLGA7, GINS4, GPAT4, ENSG00000253133, ANK1, ENSG00000289514, ENSG00000271938, ENSG00000289603,
AP3M2, AC103724.3, PLAT, IKBKB, IKBKB-DT, VDAC3, SLC20A2, SMIM19, THAP1, ENSG00000286837, FNTA, POMK, HGSNAT, ASNSP1, ENSG00000254348, ENSG00000248347, ENSG00000253817, SPIDR, ENSG00000253330, CEBPD, ENSG00000287959, MCM4, PRKDC, PCMTD1, ENSG00000228801,
AC064807.3, ALKAL1, RB1CC1, ENSG00000288818, TCEA1, LYPLA1, XKR4, TGS1, TMEM68, LYN, RN7SL798P, RPS20, SNORD54, ENSG00000253603, SDCBP, NSMAF, TOX-DT, TOX, CA8, RAB2A, ENSG00000251396, AC022182.1, ASPH, MIR4470, GGH,
BHLHE22-AS1, PDE7A, ENSG00000272192, DNAJC5B, AC084082.1, RRS1, RRS1-DT, MYBL1, SGK3, ENSG00000245910, TCF24, PPP1R42, CSPP1, COPS5, PREX2, SLCO5A1, SLCO5A1-AS1, TRAM1, LACTB2-AS1, LACTB2, XKR9, ENSG00000285579, EYA1, MSC, MSC-AS1,
TRPA1, ENSG00000250979, KCNB2, TERF1, RDH10, RPL7, RDH10-AS1, STAU2, UBE2W, ENSG00000258677, ENSG00000286113, ELOC, JPH1, GDAP1, CRISPLD1, HNF4G, PKIA, ZC2HC1A, ENSG00000286675, HEY1, LINC01607, MRPS28, RPS5P5, ZBTB10, AC009812.1,
AC012533.1, FABP5, ENSG00000254027, ZFAND1, CHMP4C, SNX16, LINC02235, LRRCC1, E2F5, AC011773.1, ENSG00000260493, RBIS, CA13, ENSG00000258256, WWP1-AS1, RMDN1, CPNE3, RIPK2, PARAIL, OSGIN2, NBN, TMEM64, LOC124906712, C8orf88, PIP4P2,
FLJ46284, CIBAR1, CIBAR1-DT, AC010834.1, PDP1, MIR378D2HG, MIR378D2, GEM, VIRMA, VIRMA-DT, ENSG00000253429, DPY19L4, NDUFAF6, CCNE2, PLEKHF2, MTERF3, PTDSS1, SDC2, CPQ, MTDH, AP002982.2, MATN2, POP1, RIDA, NIPAL2,
STK3, OSR2, AC016877.3, VPS13B, VPS13B-DT, SPAG1, PABPC1, YWHAZ, ENSG00000253395, ENSG00000202360, NCALD, RRM2B, ENSG00000246263, UBR5, KLF10, LOC101927245, ENSG00000253669, AZIN1, ENSG00000289653, AC025370.1, FZD6, LOC105369147, CTHRC1, ENSG00000253477, LRP12,
OXR1, ENSG00000253582, ANGPT1, RSPO2, EIF3E, EMC2, TMEM74, EBAG9, EBAG9UORF, SYBU, ENSG00000248050, KCNV1, AARD, MED30, EXT1, SAMD12, ENSG00000281641, TNFRSF11B, CCN3, DSCC1, COL14A1, SNTB1, HAS2-AS1, ENSG00000253819, ZHX2,
ENSG00000272384, AC104316.2, LOC124902013, DERL1, ZHX1, NTAQ1, ATAD2, FBXO32, FAM91A1, FER1L6-AS1, AC100871.2, ENSG00000253227, TMEM65, RNF139, RNF139-DT, MTSS1, SQLE, SQLE-DT, NSMCE2, WASHC5, TRIB1, MYC, PVT1, ENSG00000278324, CYRIB,
ENSG00000253720, ENSG00000200304, LOC124902026, ASAP1, PHF20L1, ZFAT, AC083843.2, ENSG00000289405, LOC101927845, KHDRBS3, AC040914.1, KCNK9, AGO2, ENSG00000280303, PTK2, DENND3, DENND3-AS1, SLC45A4, GPR20, PTP4A3, TSNARE1, AC134682.1, ENSG00000232722, ARC, ENSG00000289411,
JRK, AC108002.1, LYPD2, LYNX1, LYNX1-SLURP2, LY6D, AC083841.2, LY6E, ENSG00000247317, LY6S-AS1, GPIHBP1, ZFP41, ENSG00000264668, GLI4, ZNF696, ENSG00000272172, TOP1MT, MAFA, ZC3H3, RN7SKP175, AC067930.8, MROH6, ENSG00000255050, PYCR3, GFUS,
ZNF623, ENSG00000181135, SCRIB, PUF60, ENSG00000287222, NRBP2, PLEC, PARP10, MIR6846, GPAA1, CYC1, HGH1, MROH1, SCX, DGAT1, FBXL6, SLC52A2, ADCK5, VPS28, KIFC2, GPT, SLC33A2, RECQL4, LRRC14, LRRC24,
ARHGAP39, ZNF251, ZNF34, ZNF517, COMMD5, ZNF250, ZNF16, ENSG00000231808, DOCK8, DOCK8-AS1, KANK1, LOC124902108, DMRT3, SMARCA2, VLDLR, VLDLR-AS1, PUM3, ENSG00000289552, RFX3, ENSG00000232104, ENSG00000288963, SLC1A1, CDC37L1, CDC37L1-DT, AK3,
RPS5P6, RCL1, JAK2, ERMP1, BRD10, MIR4665, UHRF2, GLDC, MAHAC, LINC02851, KDM4C, PTPRD-AS1, LURAP1L, MPDZ, AL162386.2, ENSG00000288876, NFIB, ZDHHC21, CER1, TTC39B, SNAPC3, CCDC171, BNC2-AS1, CNTLN, SH3GL2,
SAXO1, RRAGA, DENND4C, RPS6, ACER2, AL391834.3, ENSG00000231909, SLC24A2, AL158077.2, GLRX3P1, MLLT3, FOCAD, FOCAD-AS1, HACD4, KLHL9, MIR31HG, MTAP, ENSG00000264545, TUBB8P1, CDKN2A, CDKN2B-AS1, AL449423.1, CDKN2B, ENSG00000277653, DMRTA1,
ELAVL2, AL161628.1, TUSC1, IFT74, PLAA, C9orf72, ACO1, RIGI, TZMP1, SMU1, CHMP5, BAG1, AQP3, SUGT1P1, ANKRD18B, PTENP1, PTENP1-AS, PRSS3, UBE2R2, UBAP2, RN7SKP114, ENSG00000288949, UBAP1, RN7SKP24, ENHO,
CNTFR, GALT, ENSG00000258728, IL11RA, LOC730098, AL162231.2, ENSG00000261215, ENSG00000288583, PHF24, DNAJB5, DNAJB5-DT, ENSG00000279608, VCP, PIGO, PIGO-AS1, ATOSB, RUSC2, TESK1, ENSG00000288586, LOC101926948, CCDC107, RMRP, CREB3, TLN1, MIR6853,
GBA2, RGP1, MSMP, AL133410.2, TMEM8B, HINT2, RECK, GLIPR2, CLTA, GNE, RNF38, MELK, AL512604.3, EBLN3P, ZCCHC7, LOC105376034, GRHPR, POLR1E, FBXO10, FRMPD1, ENSG00000255872, ALDH1B1, ENSG00000204860, ENSG00000237557, CNTNAP3,
ENSG00000229273, GLIDR, FRG1HP, BX255923.1, PGM5P2, LINC03025, LOC105376060, RNA5SP283, LINC01410, AL512625.3, ZNF658, PGM5, TMEM252, TMEM252-DT, PABIR1, ENTREP1, APBA1, AL162412.1, PTAR1, ENSG00000289159, TRPM3, ZFAND5, ENSG00000288865, TRPM6, C9orf40,
ENSG00000203321, CARNMT1, RFK, GCNT1, VPS13A, VPS13A-AS1, GNAQ, PSAT1, TLE4, RASEF, AL499602.1, RNU4-29P, FRMD3, GKAP1, LOC124900638, KIF27, QNG1, HNRNPK, RMI1, NTRK2, AL353743.2, KIF27P2, NAA35, GOLM1, AL161447.2,
ISCA1, TUT7, GAS1, LOC124900285, ENSG00000288903, DAPK1, AL772337.2, CDK20, ENSG00000287750, NXNL2, MIR4289, SECISBP2, SEMA4D, LINC01508, SYK, LINC00484, ENSG00000289123, NFIL3, ROR2, ENSG00000225511, ENSG00000290644, CENPP, IPPK, BICD2, ANKRD19P,
LOC101929748, ENSG00000288271, FGD3, CARD19, LOC101927993, WNK2, ENSG00000289031, PHF2, MIR548AU, MIRLET7A1HG, ZNF169, LINC02603, AOPEP, AL157936.1, ENSG00000158169, AL161729.2, PTCH1, ERCC6L2-AS1, ERCC6L2, ZNF367, AL133477.2, CDC14B, PRXL2C, ZNF782, SLC71A3P,
CTSV, AL590705.1, ENSG00000254483, SUGT1P4-STRA6LP, TDRD7, AL512590.3, PTCSC2, NANS, TRIM14, CORO2A, TBC1D2, GABBR2, ERP44, INVS, TEX10, MSANTD3, TMEFF1, PLPPR1, ZNF189, MRPL50, RNF20, PGAP4, SMC2, NIPSNAP3A, NIPSNAP3B,
SLC44A1, TMEM38B, ZNF462, KLF4, ELP1, ABITRAM, CTNNAL1, EPB41L4B, PALM2AKAP2, TXN, LPAR1, ECPAS, AL135787.1, GNG10, SUSD1, ENSG00000225513, PTBP3, HSDL2, KIAA1958, ENSG00000230185, INIP, SLC46A2, ZFP37, ENSG00000285115, SLC31A2,
FKBP15, SLC31A1, PRPF4, CDC26, WDR31, ALAD, POLE3, C9orf43, RGS3, ZNF618, KIF12, COL27A1, AKNA, AL138895.1, WHRN, TMEM268, TNC, TRIM32, ASTN2, FBXW2, B3GALT9, PHF19, GSN, GGTA1, DAB2IP,
TTLL11, LHX6, RBM18, MRRF, PTGS1, PDCL, RC3H2, ZBTB26, DENND1A, NEK6, ENSG00000236643, OLFML2A, WDR38, GOLGA1, SCAI, PPP6C, RABEPK, HSPA5, HSPA5-DT, GAPVD1, ENSG00000229582, PBX3, AL356309.2, RALGPS1, SLC2A8,
STXBP1, TOR2A, SH2D3C, AL162586.2, CDK9, MIR3960, MIR2861, FPGS, AK1, ST6GALNAC6, ST6GALNAC6-1, PIP5KL1, EEIG1, AL360268.2, SLC25A25, PTGES2, CIZ1, DNM1, GOLGA2, SWI5, SLC27A4, TMSB4XP4, CERCAM, ODF2, GLE1,
SPTAN1, LOC101929270, SET, ENSG00000234705, PKN3, ZDHHC12, ENSG00000223478, ZER1, TBC1D13, ENDOG, SPOUT1, LRRC8A, KYAT1, PHYHD1, SH3GLB2, MIGA2, DOLPP1, AL592211.2, PTPA, AL161785.2, ENSG00000204055, LINC01503, AL353803.4, LOC124900275, NTMT1,
C9orf50, ENSG00000234789, PRRX2, PRRX2-AS1, TOR1A, C9orf78, USP20, ENSG00000288956, FNBP1, GPR107, ENSG00000289226, RN7SL665P, ASS1, FUBP3, ABL1, FIBCD1, NUP214, AL157938.4, ENSG00000289000, ENSG00000288841, SNORD62B, UCK1, PRRT1B, SETX, BARHL1,
GTF3C4, DDX31, AK8, SPACA9, GFI1B, GTF3C5, LOC105376306, CEL, RALGDS, SURF6, MED22, SURF4, STKLD1, CACFD1, SLC2A6, FAM163B, DBH, SARDH, VAV2, BRD3OS, BRD3, WDR5, ENSG00000273249, RNU6ATAC, RXRA,
MIR4669, AL669970.2, COL5A1, MIR3689D2, MIR3689B, MIR3689F, MIR3689E, FCN2, LINC02907, MRPS2, PIERCE1, LOC101928525, KCNT1, CAMSAP1, ENSG00000238058, UBAC1, NACC2, LINC02846, TMEM250, LOC107987142, CR392000.2, CCDC187, DNLZ, SNAPC4, INPP5E,
NOTCH1, NALT1, MIR4674, LINC01451, EGFL7, AGPAT2, DIPK1B, ENSG00000204003, LCN6, LCN15, TMEM141, ENSG00000272896, RABL6, CCDC183-AS1, PHPT1, TRAF2, MIR4479, FBXW5, C8G, ENSG00000198454, PTGDS, ENSG00000284341, LCNL1, CLIC3, LINC02908,
ABCA2, ENSG00000236394, AL807752.3, SAPCD2, GRIN1, MIR3621, TPRN, TMEM203, NDOR1, RNF208, RNF224, SLC34A3, STPG3, NELFB, TOR4A, ENSG00000270259, BX255925.4, NRARP, EXD3, NOXA1, PNPLA7, MRPL41, DPH7, ZMYND19, ARRDC1,
ENSG00000283411, EHMT1, ARRDC1-AS1, CACNA1B, ENSG00000290588, PLCXD1, SLC25A6, ENSG00000169093, AKAP17A, ENSG00000169084, ZBED1, CD99, STS, PUDP, MIR4767, ANOS1, TBL1X, MSL3, ENSG00000282840, FRMPD4, PRPS2, TCEANC, RAB9A, GPM6B, GEMIN8,
MOSPD2, FANCB, PIGA, AP1S2, CTPS2, SYAP1, TXLNG, REPS2, NHS, SCML1, RAI2, CDKL5, PHKA2, ENSG00000286724, PDHA1, MAP3K15, BCLAF3, EIF1AX, SMS, ACOT9, CXorf58, APOO, KLHL15, EIF2S3, ZFX,
ZFX-AS1, POLA1, NR0B1, GK, TAB3, ENSG00000235510, LANCL3, DYNLT3, AL121578.3, SRPX, RPGR, TSPAN7, AL592164.2, BCOR, CXorf38, MED14, ENSG00000234636, AC092268.2, USP9X, ENSG00000223714, DDX3X, NYX, CASK, MAOA, FUNDC1,
KDM6A, KRABD4, CHST7, JADE3, UBA1, CDK16, USP11, ZNF41, SYN1, CFP, ENSG00000283743, ELK1, UXT, UXT-AS1, PORCN, PORCN-DT, EBP, ENSG00000286268, TBC1D25, RBM3, AC115618.1, WDR13, WAS, HDAC6, PQBP1,
TIMM17B, SLC35A2, PIM2, OTUD5, RNU6-722P, ENSG00000288908, KCND1, GRIPAP1, PRAF2, WDR45, ENSG00000288053, GPKOW, ENSG00000289245, MAGIX, ENSG00000279422, PLP2, PRICKLE3, SYP, USP27X-DT, USP27X, CLCN5, NUDT10, NUDT11, MAGED1, TSPYL2,
KDM5C, IQSEC2, RPSAP62, SMC1A, RIBC1, HSD17B10, HUWE1, PHF8, FAM120C, WNK3, MAGED2, VCF2, USP51, NBDY, ZXDB, ZXDA, SPIN4, AMER1, AL356317.2, ZC4H2, ZC3H12B, OPHN1, STARD8, EDA, IGBP1,
KIF4A, PDZD11, GDPD2, DLG3, DLG3-AS1, SNX12, NONO, NHSL2, PHKA1, NAP1L2, TSIX, SLC16A2, NEXMIF, UPRT, ATRX, PGK1, ATP7A, ENSG00000248503, TAF9B, BRWD3, LOC124905202, ZNF711, SATL1, PCDH19, SYTL4,
ARMCX2, TMSB15A, GPRASP2, ARMCX5-GPRASP2, BEX1, BEX4, BEX2, BEX3, TCEAL3, MORF4L2, ENSG00000231154, RAB9B, ENSG00000288597, TMSB15B, ENSG00000231728, ZCCHC18, FAM199X, RADX, RNF128, TBC1D8B, RIPPLY1, FRMPD3, PRPS1, ENSG00000289923, TSC22D3,
NCBP2L, MID2, LOC101928335, PSMD10, ATG4A, IRS4, ENSG00000237863, ACSL4, ENSG00000289365, TMEM164, AMMECR1, ALG13, AMOT, PLS3-AS1, DANT2, KLHL13, DOCK11, IL13RA1, LONRF3, PGRMC1, UBE2A, SEPTIN6, ENSG00000279601, SOWAHD, UPF3B,
ZBTB33, PFDN4P3, TMEM255A, CUL4B, C1GALT1C1, CHCHD2P1, XIAP, APLN, ZDHHC9, UTP14A, ENSG00000235189, BCORL1, AIFM1, AL139234.1, ZNF280C, SLC25A14, RBMX2, ENSG00000274775, ENSG00000290740, ENOX2, IGSF1, RAP2C, RAP2C-AS1, HS6ST2, GPC4,
GPC3-AS1, CCDC160, PHF6, LINC00629, PABIR3, PABIR2, SMIM10, RTL8B, RTL8C, RTL8A, SMIM10L2B, ZNF449, SMIM10L2A, MMGT1, SLC9A6, FHL1, HTATSF1, ARHGEF6, GPR101, FGF13, FGF13-AS1, SOX3, FMR1, FMR1-AS1, ENSG00000274086,
AFF2, EOLA1, EOLA1-DT, TMEM185A, MAMLD1, MTM1, MTMR1, CD99L2, ENSG00000063587, HAUS7, BGN, ENSG00000260081, CCNQ, DUSP9, PNCK, SLC6A8, BCAP31, SRPK3, SSR4, L1CAM, ARHGAP4, HCFC1-AS1, IRAK1, MECP2, FLNA,
AC245140.3, DNASE1L1, TAFAZZIN, GDI1, LAGE3, UBL4A, SLC10A3, IKBKG, DKC1, MPP1, FUNDC2, VBP1, RAB39B, TMLHE, VAMP7, ENSG00000272438, KLHL17, AL645608.7, HES4, MIR200B, TTLL10, TTLL10-AS1, SDF4, B3GALT6, UBE2J2,
ENSG00000230415, MIR6726, ACAP3, PUSL1, MIR6727, INTS11, CPTP, MXRA8, MRPL20, ATAD3B, ATAD3A, SSU72, SSU72-AS1, MIB2, AL691432.2, ENSG00000290854, GNB1-DT, ENSG00000233542, AL590822.2, PLCH2, TNFRSF14, ENSG00000289610, MMEL1, PRDM16, PRDM16-DT,
AL008733.1, ENSG00000283356, CHD5, RNF207, ENSG00000226944, ICMT-DT, AL031848.2, HES2, NOL9, THAP3, DNAJC11, ENSG00000237728, SLC45A1, SLC2A5, GPR157, RNA5SP40, PIK3CD-AS1, PIK3CD, TMEM274P, ENSG00000215785, TARDBP, SRM, EXOSC10, ENSG00000230337, MTOR,
DRAXIN, C1orf167, NPPA, ENSG00000275915, RN7SL649P, TNFRSF1B, MIR4632, DHRS3, AC254633.1, ENSG00000288927, SCARNA21B, ENSG00000237301, TMEM82, ENSG00000224321, UQCRHL, ZBTB17, TBC1D3P6, ENSG00000275503, SRARP, CLCNKB, ARHGEF19-AS1, NECAP2, CROCCP3, ENSG00000285853, RNU1-6P,
ENSG00000186301, RNU1-5P, RNU1-2, RCC2, ENSG00000290096, ENSG00000236648, ALDH4A1, MRTO4, EMC1, RNF186-AS1, CDA, PINK1, MIR6084, KIF17, HP1BP3, NBPF3, USP48, HSPG2, WNT4, ENSG00000285873, ENSG00000237200, C1QA, C1QC, RNU6-514P, RNU6-135P,
LUZP1, ENSG00000289014, HNRNPR, AL109936.2, ENSG00000232482, ASAP3, LOC107984928, HMGCL, FUCA1, ENSG00000215905, MYOM3, LINC02800, NCMAP, ENSG00000264443, SRRM1, ENSG00000259984, SELENON, MTFR1L, AL020996.1, AUNIP, AL033528.2, TRIM63, CATSPER4, ENSG00000278572, PIGV,
FGR, IFI6, STX12, AL020997.2, RPA2, XKR8, AL512288.1, RCC1, SNHG3, ENSG00000289291, PTPRU, AL137027.1, PUM1, SNRNP40, ZCCHC17, AL451070.1, LDC1P, TINAGL1, ENSG00000229167, PEF1, ENSG00000235790, AC114488.3, KPNA6, ENSG00000290045, ENSG00000229259,
AL031602.2, GJB5, GJB3, SMIM12, ZMYM6, ZMYM1, ENSG00000271741, ZMYM4, PSMB2, C1orf216, CLSPN, MRPS15, AL596257.1, SNIP1, DNALI1, ENSG00000237749, GNL2, AL513220.1, AIRIM, EPHA10, FHL3, AL354702.2, BMP8A, PPIEL, AL035404.2,
HPCAL4, CAP1, PPT1, RLF, SMAP2, ENSG00000290111, CITED4, SCMH1-DT, RNA5SP45, FOXJ3, ZMYND12, PPCS, YBX1, ENSG00000285728, CLDN19, EBNA1BP2, CFAP57, MPL, AL139289.3, KDM4A, ENSG00000284989, ENSG00000224751, ARTN, KLF18, ERI3,
RNU5F-1, RNU5D-1, RPS8, AL592166.1, SNORD55, SNORD46, DYNLT4, BTBD19, ENSG00000290041, AKR1A1, NASP, ENSG00000289407, KLHL27, NSUN4, DMBX1, MKNK1, ATPAF1, TEX38, CYP4A22, ENSG00000290081, AL135960.1, STIL, ENSG00000271355, ATP6V0E1P4, ENSG00000291246,
BEND5, AGBL4, ENSG00000290102, RAB3B, ENSG00000213735, ENSG00000237663, ZYG11A, CPT2, CZIB, CZIB-DT, ENSG00000226938, YIPF1, SSBP3, TTC4, PARS2, DHCR24, ENSG00000233203, AC096536.2, PIGQP1, PLPP3, TM2D1, KANK4, ALG6, ENSG00000228056, ENSG00000234784,
IL12RB2, RNU6-387P, RPE65, LRRC7-AS1, LRRC40, CTH, NEGR1, AL513166.1, LRRIQ3, FPGT, FPGT-TNNI3K, CRYZ, TYW3, ST6GALNAC3, NEXN-AS1, FUBP1, ENSG00000213561, ENSG00000213560, CTBS, ENSG00000284882, SSX2IP, CCN1, ODF2L, AL161797.1, LINC02788,
RN7SL653P, AC104836.1, RPAP2, GLMN, RNU4-59P, H3P3, RPL5, AL049796.1, ARHGAP29, ABCD3, AC118469.2, ENSG00000235501, TLCD4, TLCD4-RWDD3, AL683887.1, PLPPR5, PLPPR5-AS1, RTCA, ENSG00000224616, DPH5, DPH5-DT, RNPC3, RNPC3-DT, PRMT6, VAV3,
EEIG2, PRPF38B, ENSG00000290126, CLCC1, TAF13, TMEM167B, TMEM167B-DT, CFAP276, ELAPOR1, SARS1, ATXN7L2, AMIGO1, GNAT2, GSTM3, AL450468.1, ALX3, KCNC4-DT, LAMTOR5, LAMTOR5-AS1, DENND2D, INKA2, INKA2-AS1, WNT2B, RHOC, TAFA3,
OLFML3, AL121999.1, NRAS, CSDE1, VANGL1, MAB21L3, AL136376.1, LINC01762, AL390066.1, MIR942, WDR3, GDAP2, WARS2, WARS2-AS1, NOTCH2P1, NOTCH2, SEC22B, RNVU1-4, RNVU1-23, NBPF15, ENSG00000281571, RNVU1-14, AC245014.3, PDZK1, NUDT17,
ANKRD35, ENSG00000244619, PEX11B, GNRHR2, LIX1L-AS1, RBM8A, ENSG00000280778, AC243547.2, TXNIP, HJV, RNVU1-6, ENSG00000233396, AC239799.2, ENSG00000287978, ENSG00000230832, RNVU1-8, RPL7AP15, CHD1L, RNVU1-7, RNVU1-22, ENSG00000280649, H2BC18, H2AC20, H2AC21, OTUD7B,
CA14, AC242988.1, CIART, ENSG00000289041, MRPS21, PRPF3, ECM1, MIR4257, GOLPH3L, CTSK, ARNT, SETDB1, PRUNE1, MINDY1, MLLT11, GABPB2, TIPE2, TMOD4, PIP5K1A, RN7SL444P, AL391069.1, PSMB4, POGZ, AL391335.1, RIIAD1,
MRPL9, OAZ3, TDRKH, TDRKH-AS1, RORC, AL450992.1, S100A11, FLG-AS1, FLG, CRCT1, SPRR4, PGLYRP4, ENSG00000238279, CHTOP, ENSG00000271853, AL162258.2, ENSG00000236327, CRTC2, AL358472.4, RPS27, MIR5698, AQP10, PBXIP1, SHC1, FLAD1,
LENEP, SLC50A1, ENSG00000273088, FDPS, ASH1L, MSTO1, ENSG00000223503, ENSG00000203761, ARHGEF2, ARHGEF2-AS2, SSR2, LOC105371729, UBQLN4, PMF1, PMF1-BGLAP, TTC24, NAXE, AL590666.4, AL590666.3, MRPL24, HDGF, RN7SL612P, ENSG00000286073, OR10J1, DUSP23,
AL590560.2, ENSG00000290105, ENSG00000287040, AL121987.1, CASQ1, DCAF8, DCAF8-DT, PEX19, LY9, USF1, ENSG00000289121, KLHDC9, NDUFS2, PCP4L1, CFAP126, ENSG00000288670, ENSG00000289141, OLFML2B, UAP1, ENSG00000259788, HSD17B7, CCDC190, PBX1, RXRG, AL356441.1,
UCK2, TMCO1, ENSG00000203307, LOC112268276, ENSG00000227907, CREG1, Z99943.1, ENSG00000250762, GPR161, TIPRL, ENSG00000285622, SELL, FIRRM, METTL18, SCYL3, RN7SL269P, GORAB, GORAB-AS1, PRRX1, FMO3, ENSG00000231424, PRRC2C, METTL13, PIGC, RABGAP1L-AS1,
COP1, ENSG00000236021, ENSG00000289432, TOR3A, SOAT1, ENSG00000227141, ENSG00000225857, STX6, AL358393.1, ENSG00000228918, RNASEL, ENSG00000271269, ENSG00000224040, LAMC1, LAMC2, NMNAT2, AL078645.1, EDEM3, IVNS1ABP, ENSG00000273004, CDC73, ASPM, ENSG00000229989, ZNF281, KIF14,
MROH3P, ASCL5, IGFN1, IPO9, IPO9-AS1, LMOD1, RNPEP, UBE2T, RABIF, CYB5R1, TMEM183A, ENSG00000224671, ATP2B4, SOX13, KISS1, AL512306.3, LRRN2, RBBP5, RASSF5, CR1, CD46, ENSG00000203709, CD34, PLXNA2, AL606753.2,
TRAF3IP3, SERTAD4, AL034351.3, TRAF5, SLC30A1, NEK2, NEK2-DT, LPGAT1, LPGAT1-AS1, DTL, INTS7, SMYD2, KCNK2, KCTD3, EPRS1, C1orf115, DISP1, CCDC185, CAPN2, TP53BP2, ENSG00000288999, FBXO28, LOC101927143, NVL, CNIH3,
CNIH3-AS2, LBR, ENSG00000234476, AC092811.1, SRP9, AL591895.1, LEFTY1, SDE2, ENSG00000289341, H3-3A, ENSG00000272562, ENSG00000275406, ENSG00000289348, AL627308.3, WNT9A, WNT3A, ARF1, C1orf35, GUK1, RNA5S6, LINC02815, NUP133, ENSG00000223635, GALNT2, C1orf198,
ENSG00000223393, TRIM67-AS1, GNPAT, FSAF1, SPRTN, EXOC8, EGLN1, TSNAX, TSNAX-DT, TSNAX-DISC1, ENSG00000287856, AL353052.2, NTPCR, MAP3K21, KCNK1, ENSG00000289305, ENSG00000289057, AL160408.2, IRF2BP2, ENSG00000282097, RN7SL668P, TOMM20, SNORA14B, RBM34, ENSG00000289114,
LOC124904559, MIR1537, NID1, AL359921.2, ACTN2, MTR, RPS7P5, GREM2, TUBB8P6, AL590483.4, RN7SL148P, ENSG00000225401, CATSPERE, DESI2, KIF26B, SMYD3, ENSG00000235021, ZNF496-DT, ENSG00000289728, PGBD2, GTPBP4, AL359878.1, IDI1, ADARB2, ENSG00000289994,
ENSG00000229672, ASB13, RBM17, PFKFB3-AS1, LOC105376387, KIN, ATP5F1C, AL390835.1, LOC105376412, CAMK1D, ENSG00000289395, ENSG00000228330, MCM10, SEPHS1, ENSG00000289585, DCLRE1C, ENSG00000237470, VIM, SLC39A12-AS1, NSUN6, LINC02643, SKIDA1, AL358780.1, RN7SKP37, COMMD3,
COMMD3-BMI1, PRTFDC1, AL512598.1, ENSG00000285859, LINC01516, GPR158, ENSG00000236894, PDSS1, SELENOOLP, ENSG00000279212, AL160291.1, RAB18, MPP7, ENSG00000282996, RNU6-1067P, BAMBI, RNU6-908P, ENSG00000289386, LOC124902403, MTPAP, RN7SL63P, KIF5B, EPC1-AS1, CCDC7, ENSG00000286409,
NRP1, RNU7-77P, ZNF37A, ENSG00000283930, ENSG00000290535, SEPTIN7P9, ENSG00000229485, RET, CSGALNACT2, CSGALNACT2-DT, FXYD4, ZNF32, WASHC2C, ENSG00000290460, MSMB, GDF10, PHYHIPL, CCDC6, RTKN2, AC067751.1, REEP3, ENSG00000228065, CTNNA3, HERC4, CCAR1,
HK1, TSPAN15, UNC5B-AS1, VSIR, DNAJB12, MCU, PLA2G12B, NUDT13, ECD, FAM149B1, ENSG00000288559, CFAP70, MSS51, SYNPO2L-AS1, CHCHD1, ENSG00000288823, CAMK2G, COMTD1, AC010997.3, ZNF503, ZNF503-AS2, ENSG00000272692, AC010997.5, ENSG00000279814, RNA5SP321,
POLR3A, AC010163.2, ZMIZ1-AS1, ZMIZ1, ANXA11, LINC00857, DYDC2, GHITM, CDHR1, CCSER2, MIR346, WAPL, WAPL-DT, SNCG, AL136982.2, AL138767.2, PTEN, KLLN, MLDHR, STAMBPL1, ACTA2-AS1, IFIT2, LOC124902477, HECTD2, ENSG00000232709,
EXOC6, FRA10AC1, LGI1, AL139124.1, TCTN3, ENTPD1, CC2D2B, ENTPD1-AS1, ZNF518A, AC021037.1, TM9SF3, RNA5SP324, SLIT1, RRP12, AL355490.2, HOGA1, ENSG00000249967, MARVELD1, ZFYVE27, GOLGA7B, GOLGA7B-DT, CRTAC1, PYROXD2, HPSE2, GOT1,
GOT1-DT, SLC25A28, ENSG00000260475, DNMBP-AS1, ERLIN1, BLOC1S2, LINC03191, RNU2-43P, KCNIP2-AS1, LDB1, GBF1, SLC68A1, CYP17A1, BORCS7, ENSG00000270316, AL358790.1, AS3MT, LOC124902567, CNNM2, LOC107984265, TAF5, MIR4482, CFAP58, CFAP58-DT, SORCS3,
SORCS1, AL360182.2, GPAM, ENSG00000233547, ADRB1, AFAP1L2, ENSG00000279796, ABLIM1, LOC101927692, FHIP2A, HSPA12A, VAX1, MIR3663HG, MIR3663, AL356419.1, RAB11FIP2, CASC2, ENSG00000271343, GRK5, RGS10, BAG3, SEC23IP, HTRA1, ENSG00000285955, SPADH,
LINC02641, FAM53B-AS1, AL731577.2, ENSG00000289280, RPS27P18, MIR4484, ADAM12, PTPRE, MGMT, EBF3, CTAGE7P, AL139123.1, C10orf143, FP565171.1, PWWP2B, LINC02870, KNDC1, CALY, AL360181.1, FUOM, ENSG00000254536, NLRP6, IFITM3, AC136475.5, SIGIRR,
LOC124906938, CEND1, RPLP2, MUC6, ENSG00000198788, AC061979.1, MUC5B, MOB2, CTSD, AC068580.1, ENSG00000250644, LSP1, IGF2-AS, ASCL2, KCNQ1-AS1, CDKN1C, SNORA54, AC108448.3, LOC101927708, ENSG00000284639, RRM1, TRIM34, MRPL17, ZNF215, AC087280.2,
ZNF214, NLRP14, SNORA3A, ENSG00000255159, NRIP3, NRIP3-DT, SCUBE2, IPO7, SBF2-AS1, ENSG00000254554, RNU6ATAC33P, LOC124902629, ENSG00000289976, ENSG00000270897, GALNT18, DKK3, ENSG00000255400, MICAL2, PARVA, LINC00958, RASSF10, ENSG00000254670, BMAL1, ENSG00000290083, SPON1,
COPB1, PSMA1, ENSG00000256206, CALCB, RPS13, SERGEF, SAA3P, MISFA, IGSF22, NAV2-AS3, ANO3, ENSG00000254819, FIBIN, LGR4-AS1, RCN1, DEPDC7, C11orf91, FBXO3, LMO2, ABTB2, ELF5, TRIM44, LDLRAD3, ALKBH3, ENSG00000246250,
C11orf96, ALX4, PRDM11, ENSG00000255267, MAPK8IP1, AC116021.1, ATG13, HARBI1, LRP4, CSTPP1, MIR6745, ACP2, MIR4487, PSMC3, CELF1, FAM180B, MTCH2, SSRP1, P2RX3, PRG2, YPEL4, ZDHHC5, ENSG00000289621, GLYATL1, FAM111B,
ENSG00000289635, FAM111A, FAM111A-DT, LOC100422399, AP000640.1, MRPL16, MS4A8, MS4A10, AP000777.1, CCDC86, AP000777.2, PRPF19, ENSG00000257052, TMEM132A, ENSG00000256196, VWCE, TMEM216, SAXO4, RPLP0P2, TMEM258, FEN1, MIR611, FTH1, ENSG00000279491, RPS2P37,
AP003064.2, AHNAK, TTC9C, POLR2G, TAF6L, AP001160.2, TMEM179B, AP001160.3, LGALS12, PLAAT3, ATL3, OTUB1, PPP1R14B, PPP1R14B-AS1, KCNK4, KCNK4-CATSPERZ, CCDC88B, AP003774.1, SLC22A12, PYGM, ATG2A, BATF2, CDCA5, ZFPL1, TM7SF2,
MRPL49, FAU, SPDYC, POLA2, ENSG00000285816, AP000944.6, ENSG00000290057, ENSG00000279243, AP000769.6, MALAT1, AP000769.2, SCYL1, EHBP1L1, ENSG00000289339, ENSG00000290026, SIPA1, OVOL1-AS1, SART1, CST6, GAL3ST3, AP006287.2, KLC2, LOC124902694, TMEM151A, BRMS1,
BBS1, RBM14, RBM14-RBM4, PC, POLD4, AP003419.2, CARNS1, RPS6KB2, TMEM134, CDK2AP2, ENSG00000289343, AP003385.3, ENSG00000231793, TBX10, UNC93B5, ENSG00000254610, ENSG00000290995, ENSG00000289908, C11orf24, LOC105369363, ENSG00000260877, FGF19, FGF4, FGF3, AP000879.2,
NADSYN1, KRTAP5-7, FAM86C1P, ENSG00000291186, RNF121, XNDC1N, XNDC1N-ZNF705EP-ALG1L9P, IL18BP, CLPB, P2RY2, LOC124902709, ENSG00000256448, PLEKHB1, RAB6A, AP002770.1, MRPL48, ENSG00000199975, PAAF1, COA4, ENSG00000256189, AP001972.4, KLHL35, ENSG00000255326, EMSY, EMSY-DT,
AQP11, CLNS1A, USP35, KCTD21, CCDC90B, ENSG00000255234, DLG2, TMEM126A, CCDC83, ENSG00000279742, FZD4, RAB38, MIR3166, CHORDC1, ENSG00000280367, SLC36A4, ENSG00000279269, SMCO4, TAF1D, BKGD, ENSG00000284057, MED17, PANX1, GPR83, KDM4F,
SRSF8, MTMR2, CNTN5, CFAP300, MMP10, DCUN1D5, DYNC2H1, GUCY1A2, CWF19L2, ALKBH8, ACAT1, AP002433.1, ZC3H12C, ENSG00000255093, BTG4, MIR34C, MIR34B, HOATZ, SIK2, CFAP68, FDXACB1, ENSG00000258529, DLAT, IL18, TTC12,
TTC12-DT, ZW10, AP003170.3, REXO2, NXPE1, AP000997.3, LNC-RHL1, LOC105369515, FXYD6, FXYD6-FXYD2, MPZL2, ENSG00000280032, KMT2A, MIR4492, UPK2, C2CD2L, DRC12, ENSG00000245385, ENSG00000254854, LOC107984399, OAF, POU2F3, SC5D, AP001970.1, SCN3B,
VWA5A, ENSG00000255045, CCDC15, CCDC15-DT, TMEM218, ENSG00000289631, PKNOX2, PKNOX2-DT, EI24, ENSG00000260209, LOC105369591, RNU4-86P, GSEC, KIRREL3-AS3, IGSF9B, LINC02730, VPS26B, NCAPD3, GLB1L3, ENSG00000289399, ENSG00000256263, IQSEC3, KDM5A, CCDC77, FBXL14
